Organism: Danio rerio
Source: Gene Ontology annotations
Aspect: biological process
Evidence codes: IMP mutant phenotype

Genes annotated directly (1):
- znf281b (zinc finger protein 281b): acts upstream of or within, IMP PMID:39302832

Further genes annotated to more specific terms (35):
- acvr1ba (activin A receptor type 1Ba)
- aggf1 (angiogenic factor with G-patch and FHA domains 1)
- apela (apelin receptor early endogenous ligand)
- aplnra (apelin receptor a)
- aplnrb (apelin receptor b)
- col12a1b (collagen, type XII, alpha 1b)
- dand5 (DAN domain BMP antagonist family member 5)
- dusp5 (dual specificity phosphatase 5)
- dyrk1b (dual specificity tyrosine phosphorylation regulated kinase 1B)
- efna5b (ephrin A5b)
- eomesa (eomesodermin homolog a)
- epha3 (eph receptor A3)
- erg (ETS transcription factor ERG)
- etv5a (ETS variant transcription factor 5a)
- fn1a (fibronectin 1a)
- foxh1 (forkhead box H1)
- hnf1ba (HNF1 homeobox Ba)
- hoxd4a (homeobox D4a)
- lclat1 (lysocardiolipin acyltransferase 1)
- lhx1a (LIM homeobox 1a)
- mixl1 (Mix paired-like homeobox)
- msgn1 (mesogenin 1)
- pou5f3 (POU domain, class 5, transcription factor 3)
- rock2a (rho-associated, coiled-coil containing protein kinase 2a)
- smad2 (SMAD family member 2)
- smad4a (SMAD family member 4a)
- tal1 (T-cell acute lymphocytic leukemia 1)
- tbx16l (T-box transcription factor 16, like)
- tbxta (T-box transcription factor Ta)
- tdgf1 (teratocarcinoma-derived growth factor 1)
- tll1 (tolloid-like 1)
- tmem88a (transmembrane protein 88 a)
- tmem88b (transmembrane protein 88 b)
- vsx1 (visual system homeobox 1 homolog, chx10-like)
- wnt8a (wingless-type MMTV integration site family, member 8a)

GO term: formation of primary germ layer
The formation of the ectoderm, mesoderm and endoderm during gastrulation.
Identifier: GO:0001704
Parent terms: is a anatomical structure formation involved in morphogenesis; part of gastrulation
Child terms with annotated genes: ectoderm formation (1); endoderm formation (20); mesoderm formation (22); cell fate commitment involved in formation of primary germ layer (9)
